# positive regulation of oxidative phosphorylation

Organism: Mus musculus
Source: Gene Ontology annotations
Aspect: biological process
Evidence codes: IEA electronic annotation; ISO sequence orthology; ISS sequence or structural similarity

Any process that activates or increases the frequency, rate or extent of oxidative phosphorylation.

Genes annotated directly (5):
- Nupr1 (nuclear protein transcription regulator 1): involved in, ISS; IEA; ISO
- Sirt3 (sirtuin 3): involved in, IEA; ISO
- Myog (myogenin): involved in, ISO
- Vcp (valosin containing protein): involved in, IEA; ISO
- Myc (Myc proto-oncogene, bHLH transcription factor): involved in, ISO

Identifier: GO:1903862
Synonyms: positive regulation of respiratory-chain phosphorylation; up regulation of oxidative phosphorylation; up regulation of respiratory-chain phosphorylation; up-regulation of oxidative phosphorylation; up-regulation of respiratory-chain phosphorylation; upregulation of oxidative phosphorylation
Parent terms: is a regulation of oxidative phosphorylation; is a positive regulation of cellular respiration
Regulates: positively regulates oxidative phosphorylation
